Waisman syndrome
Danio rerio, Alliance of Genome Resources disease annotations

A syndrome characterized by delayed psychomotor development, impaired intellectual development, and early-onset Parkinson disease that has material basis in hemizygous or homozygous mutation in the RAB39B gene on chromosome Xq28.

Identifier: DOID:0111781
Synonyms: basal ganglia disorder with mental retardation; Basal Ganglion Disorder With Mental Retardation; BGMR; early-onset parkinsonism-intellectual disability syndrome; early onset parkinsonism with mental retardation; Laxova Brown Hogan syndrome
Parent terms: is a early-onset Parkinson's disease; is a X-linked recessive disease; is a intellectual disability; is a syndrome; is a basal ganglia disease
Evidence codes: IEA electronic annotation

Associated genes (2):
- rab39ba (RAB39B, member RAS oncogene family a): implicated via orthology, IEA based on RAB39B (Hsa)
- rab39bb (RAB39B, member RAS oncogene family b): implicated via orthology, IEA based on RAB39B (Hsa)
